Organism: Rattus norvegicus
Source: Gene Ontology annotations
Aspect: biological process
Evidence codes: IBA biological aspect of ancestor; IEA electronic annotation; ISO sequence orthology; ISS sequence or structural similarity

Genes annotated directly (5):
- Atp2c1 (ATPase secretory pathway Ca2+ transporting 1): involved in, ISS; ISO
- Slc11a1 (solute carrier family 11 member 1): involved in, IBA
- Slc11a2 (solute carrier family 11 member 2): involved in, IBA
- Slc30a10 (solute carrier family 30, member 10): involved in, IEA; ISO
- Slc39a8 (solute carrier family 39 member 8): involved in, ISS; IEA; ISO

GO term: intracellular manganese ion homeostasis
A homeostatic process involved in the maintenance of a steady state level of manganese ions within a cell.
Identifier: GO:0030026
Synonyms: cellular manganese ion homeostasis
Parent terms: is a intracellular monoatomic cation homeostasis; is a manganese ion homeostasis
